regulation of DNA replication (GO:0006275)
Danio rerio, FishEnrichr library GO Biological Process 2018

Set type: genes annotated to a Gene Ontology biological process

Genes (13):
dscc1, esco1, pdgfba, recql4, dna2, ctc1, blm, igfbp2a, esco2, dbf4b, pds5a, igfbp2b, dbf4
